PABPC4 (Homo sapiens): relations recorded in MSigDB transcription factor motif sets

PABPC4 has its expression controlled by EGR2; ELK1; GTF3A; HNF1A; IRF7; MAX; MEF2A; MYC; MYCN; NR3C1; PAX4; SF1; SP1; TCF3; TFAP2A; TFAP2C; TFDP1; ZBTB14.